microRNA set: RP11-549L6.3
Species: Homo sapiens
Database: miEAA, NPInter mature

microRNAs (1):
hsa-miR-106a-3p
